Organism: Homo sapiens
Source: Enrichr library TISSUES Curated 2025 (part 2 of 6)
Set type: genes or proteins expressed in a tissue or cell type
Resource: https://tissues.jensenlab.org/Search

Genes, continued:
VWA5A, EFHB, TMEM183A, ZBTB47, LRRTM3, E2F1, SEMA3B, TOX4, KIR3DL1, RRP9, CXCL1, IREB2, LRATD2, TIMM10, CORO6, MFN1, SLC25A40, SLC38A11, RNASE13, ZNF786, ALDH8A1, HROB, PBX4, CYB5R2, ESR2,
ABTB2, PGM5, EIF3F, GRIP2, MCOLN2, CCIN, LRRC10, INSL3, RGS21, ZFPM1, MAGEB3, PMP2, TMEM101, PARP6, MED10, TMEM132C, TMEM214, CD86, LRRTM1, RMND1, ASIC5, ANKIB1, SDHAF1, TNNT3, SEC23A,
ART5, ATP6V0D1, ATL1, NDUFB1, ARF4, DUSP12, LRRC28, RAB43, MICALL2, SMR3B, LRIT3, UPK2, NINJ1, TIPE1, SRD5A2, LPAR6, FSBP, CDK17, IGHMBP2, CSTB, PCDHGA12, KARS1, CHRNE, SENP8, KLHL1,
CYP2W1, CDCA4, PRR5, PHOX2B, PTGER2, MDGA1, POP5, ZNF275, NDUFS6, RGS14, ZNF507, ENDOU, GPAT2, ITGA3, REG1A, HACD1, RPL26, MRPS6, WSB2, PDE1C, FCN3, CYBA, XPOT, TOR1A, CDK7,
KLF15, CALHM2, POLR2L, TNKS2, MMD, TSNARE1, PCDHA11, MLLT6, SIGMAR1, ELOB, TMEM41A, ATP5F1B, SACK1D, ZCCHC13, COX11, ECI1, PPP2R5B, POLR3G, NMNAT2, PRSS54, IPMK, TOB1, SLC25A19, TBC1D26, DRD5,
OPLAH, UBE2D4, GABARAP, RPS8, TYK2, IFRD2, NUDT6, UBN1, RETREG2, GDA, GZMA, REG4, TF, DEFB4A, KRT32, SLC34A1, CALML3, FERMT2, IGFLR1, VKORC1L1, DEPDC7, CDC27, TJP3, CRIPT, THRA,
HCN1, LEFTY2, IL33R, MGLL, PRDX5, MUCL1, CLBA1, ASXL2, CIPC, PEX26, DISC1, SNCG, LEPROTL1, SLC34A3, PGM1, LMF1, TRAM1L1, SPNS1, SERINC3, HAP1, MAPK8IP1, CDH15, AAAS, ABCB8, NECTIN3,
STOX1, DYNC1H1, TLL1, ZIC2, GTPBP6, REP15, RGS18, SLC25A12, MRPS31, SLC5A9, SLC49A4, IDS, GPATCH11, PNLDC1, MBD5, KYAT3, GGCX, TSPAN5, ZNF18, RAP1GAP, GKN1, PDZD7, IER5, SAP30BP, SULT1C4,
SYMPK, SPIRE2, MPEG1, SEC11C, CDH11, AMZ1, PLEKHG1, GLCE, BBX, CDC42EP1, GPD1, AP3S2, PIGZ, RPL7A, PROX2, ATG4D, TMEM182, HYCC2, ZNF382, HAUS3, PHF8, SLC35G3, ALDH1A3, RPAP3, ADORA3,
ATAD3B, POMZP3, KRTAP19-5, TRIM24, WHRN, GLI3, ZNF705D, ZNF692, FGFRL1, CNNM4, NFX1, TMX2, PTCHD4, KCNMA1, KLRG1, EZH1, COMMD6, MCM5, EML2, KTN1, CCND1, CDH5, FAM107A, MTMR9, CDC42EP4,
SLC17A8, SDF2, SPTBN5, SDC3, ACBD5, ETV7, CNIH4, PCDHB10, DEFA1B, PPA2, YTHDF1, TWNK, SLC12A3, ERH, ZNF622, RSPRY1, DEF6, PLIN3, PEX3, PSME3, NCKAP1L, KMT5B, LDHA, NDUFV3, CCNB2,
GPR17, COL28A1, BCL2L2, MSRB1, PACS1, SERPINB5, LZTS2, GBE1, RASSF7, DNAJC2, FAM86B1, HOXA1, COASY, ZNF77, ARHGEF17, KLHDC2, ILRUN, TMEM138, MUC19, MRGPRX2, DPH3, BMP5, NSUN3, EHF, SLFN11,
GADD45G, EML1, CPT1B, HM13, CPTP, TEKT1, EMID1, ANKS1B, ZKSCAN7, GPRC5A, OR6V1, F2R, TSHZ3, TNFAIP6, GPR143, OR2W3, ZNF611, HMBOX1, VAMP5, NT5C1B-RDH14, OBI1, PCDHB7, TULP3, PON1, RBAK-RBAKDN,
APOBEC3H, BCAT2, IFNAR2, KRTAP20-3, FAM91A1, SIRPB2, NEK7, TAPBPL, MRPL49, L3MBTL3, RPRD1B, ARHGEF15, GSTM2, DTX4, SYT16, PKD2L2, ACTA1, SDR9C7, ANO3, BCAS3, PTMS, IAH1, TRNAU1AP, DDX19A, NUDT4,
RNF145, GALNS, P2RY4, RORC, DZIP1, PPP1R14C, HEXIM2, CD300E, XRN1, UXS1, RFX7, NDUFS3, ACSS3, SYCE1, FRMPD2, MCUB, HAVCR1, ZNF200, ANXA8L1, CABP1, HAUS1, TSPAN14, CD4, GRAMD1A, WDR36,
ZC3HAV1, LRRC41, PRLR, KLF16, LSAMP, EIF4EBP2, MAP3K8, ATAD5, GDPD2, HMGA2, MRPL10, ZNF292, DIABLO, PAWR, OR51E1, ZNF628, VTN, CCNL1, CYP27B1, RGS7BP, LRRC23, FRA10AC1, DUSP4, ADPGK, KLHL10,
LRP11, CTRC, CHUK, RMDN2, MTUS1, PDIA4, SMAD3, RNASEL, TRIM31, INHBA, SIRPB1, PPP2R2C, CCL20, AOPEP, FIBP, ZNF671, MRPS15, ADAMTS16, SRSF9, CNOT3, SULT1A4, HNRNPF, MAP1LC3B, PODXL, BCL2L1,
MAP7D1, HACD2, MAMDC2, DCTN2, ZNF273, POU2AF3, LRRC70, DAPL1, ST6GALNAC5, DMGDH, PIEZO2, CBX1, IHH, ODF2, CD9, NR2C2, LYPD5, VPS25, TMEM219, PPP1R35, WRAP73, NAT14, CD300C, RMND5A, STX10,
DHDDS, KRT38, SSR2, BEX3, ZNF561, CCDC178, TENT5B, TAF9, LDLRAD3, METTL18, CNN1, MOAP1, ZDHHC16, RPP21, ARMCX2, AOC2, INSIG2, HEXB, EXT2, SCRN2, TSPAN8, KCNE4, KRT83, XCL1, OSGIN1,
PCDHB13, IGSF10, ACTN1, ECHDC2, SWI5, ZBTB43, ZACN, DHX36, FRAT2, ARMC10, SLC19A3, MYOZ2, SLC25A43, MYO7A, RAPGEF4, SURF4, SKIDA1, ATRIP, CATSPER1, MRTFA, MIA3, GFER, MPDU1, PCMTD2, CLN8,
ABHD4, OBSCN, SPANXD, RAB4A, ZNF541, XPO7, ENTREP2, GTF2A2, SYN1, PLSCR4, SUSD6, EXPH5, OR2L3, MED12, FERMT1, CELSR1, CARD16, GPC6, ZNF195, AGA, ZDHHC21, PARVA, ZBTB2, LACRT, HIVEP3,
CCDC32, ACAN, ZNF112, SPAG1, SARS1, LRRC7, BMP6, EDAR, AOC1, MAG, CASP8, ABCD2, DAGLB, POLR2I, GPR62, FBXO7, TRADD, OLIG3, GCN1, ZIM3, NOXA1, PRMT9, PGK1, CNOT6L, CDC42EP5,
F11R, NUB1, GRAMD2A, PDCD11, FXYD6-FXYD2, KIF21B, KIAA1217, GPRIN2, NECAP2, TOP3B, KRTAP12-3, ZFP36, TEC, KRTAP19-6, SPTLC3, IRF4, TFPI2, SAXO1, F9, THUMPD2, CC2D2A, MYO5B, MRNIP, GAD2, CHCHD10,
NEFH, BCCIP, HDAC6, ZNF44, SAV1, CCNC, KRT31, FNDC9, ARPP19, NXPH3, EIF2B5, PCDHB8, HMCN2, KSR1, MYCN, AAR2, H2AP, CCDC88B, ELL, EHD4, SYNJ2, EML6, PPP1R10, B4GALT4, ATP5MC1,
FSD2, HVCN1, CD68, TSPAN11, MYH2, TTLL10, SLAMF8, NCKAP5L, ITPA, BUD13, ALDOC, COX5B, ESF1, MLIP, C1R, GPBP1, TMEM176A, SEMA6C, KLHL30, PIP5KL1, S100A10, GSDMC, CCL2, SESN1, ELF2,
KLRK1, NPAS1, EML5, CRMP1, BEST2, ARRB1, ZNF26, ZFP82, TWIST1, RNF146, SH2D4A, OTULINL, HACL2, PYGL, INKA1, MKKS, PRELID2, FKBP2, ANXA7, KNSTRN, JPH4, MYO18A, NR1D2, TMEM87A, RNF130,
ARHGAP11B, PLRG1, DOCK9, DNAI3, IER2, CDC37L1, SLC16A14, PTN, HUS1B, THAP1, SAMD15, ABCF1, MED19, PELO, C4BPB, CD48, EIF2B4, GPR171, AASS, ZNF346, ACTR1B, CREBBP, ENGASE, STRBP, MS4A1,
BEND6, TMIGD1, RTL10, WNT7A, FOXO1, TRPS1, ZDHHC4, GPR155, RPL7L1, VASH1, LGALS12, IL17RA, CD36, ESD, CISD1, SECTM1, RSPO1, MICA, TPTE2, DOCK3, OR12D2, STX18, AGFG1, RAB3GAP2, SH3RF2,
ZP2, EDDM3A, ACP3, SERPIND1, HAS2, CYTH3, TPST1, UBN2, ITGA5, APBA1, DIAPH3, ARID3B, PLA2G2A, ENPP3, SLC26A5, AIMP2, HINT3, GDPGP1, MTFR2, GRK4, PRH1, NKX2-1, ZNF569, TMEM185A, RAB37,
MAF, HTR4, CWC25, SPHK2, FBLN1, RAP1B, ACTR1A, APOBEC3A_B, TSPAN33, SH3GLB1, LCN2, GET1, CCKBR, TTC14, TCF19, HSPB7, SLC25A18, ASAH1, PLCG1, CREB5, NEK1, CSF2RA, SLC71A1, SOX30, ABCC1,
GNAT1, ZNF606, TMEM14C, ITIH4, LRRC24, PECR, LRRC52, AFAP1, RAB5A, USF3, GJB7, TMEM9, LITAF, WASHC5, BRIP1, MAPKAPK3, NOG, PITPNM3, PCDHA4, TNRC6A, MED22, AOAH, PITX2, PPARGC1B, PNCK,
USH1C, GM2A, MAP3K2, CALHM3, COMMD10, C4B, MELTF, CDR2, CHEK1, PIP4P2, H1-4, DHRS1, CBLN4, CACNG2, SNAPC2, DDX53, CCL22, NDUFS4, SESN3, SLC30A9, AKR1A1, STMN3, GRB14, USPL1, CERS4,
RARRES1, KBTBD2, ANKHD1, CDH6, MINAR1, BLVRB, TTC3, SLC38A12, FPR1, SIGLEC6, PPRC1, SLC60A2, SSTR1, OBSL1, SRSF4, FBXO6, DOLPP1, CCNG1, GKN2, FAM9C, HDAC2, ANAPC11, CSPG4, ZNF91, SPIN2B,
PRPF8, MTSS2, FABP3, ATP2C1, OSBP, DHDH, KCNU1, PINLYP, CEP135, ATM, PSMG2, TMEM160, SYDE2, CCNK, CCL1, RSF1, FIP1L1, IL1RAP, PLIN5, CTDSPL2, HBG1, PTGIS, ZNF485, PROX1, DUSP13A,
HIRA, IRAK4, PLA2G4E, PRPF31, RFXANK, NFIB, RGS1, SNX18, SNUPN, OR7A10, ECHDC3, DLL4, YBX2, CPNE2, GPR160, KRTAP19-1, ZNF713, LUC7L, ENDOD1, ADCK5, PHLDA2, CYB5D2, CCDC127, TRIM40, RALY,
CEP152, RNF114, AVL9, CENPV, CACNA1F, SMURF2, BCL11A, REXO1, CATSPERD, ABCG4, KLF10, VSIG2, SERINC5, GREB1, LOC102724652, HOXD4, PLA2G4A, FMR1NB, COL23A1, ANKRD20A1, PCLAF, MYB, TRMT61A, SEC11A, CD300LG,
ELOF1, NPM2, MAN2B2, SCO1, BAG4, PHF3, MFSD6L, STXBP2, NUP107, TP53I11, RPS6KA2, PMEPA1, SERPINB7, GTF3C4, POC1B, FXR1, SPI1, LOC124905743, ZNF365, EMB, SLITRK4, IRF2, EDNRA, TMIE, MAPKAP1,
GPR180, RBPMS, ADRA2A, PRX, TSLP, GABRB1, ADH5, PITPNB, BCAR1, BCLAF1, PCDHA12, PSKH1, PTK2B, NDUFV2, ACSM5, FXR2, CLEC2A, PGLYRP4, MTNR1B, RNF32, NRP1, SLC39A13, NRDC, SLC6A19, DEFB118,
PPIG, SPATA24, RSRP1, VIM, ZBTB17, RCSD1, FCHO2, ARHGAP31, YPEL3, GALP, CES2, ZDHHC5, LINGO1, NME3, TMEM74B, GSTM5, AHR, SCAF11, ASH1L, PPM1A, KIF11, RGS16, MZT2A, PAEP, ANKRD2,
TSR1, ANTXR2, CCDC169-SOHLH2, MYADML2, CEP85, SLC36A4, FLYWCH2, LRRC55, TEX19, STC1, UBE2F, RESF1, ZNF433, ARFGEF2, HECTD1, PPIL3, CTIF, CHAD, SPACA3, DECR1, ZNF620, S1PR2, ABCB9, GRIN2B, COPA,
PRB4, SLC6A6, ANGPT2, ADCY2, GDF11, PKIG, HERC6, ZNF32, PPP4R3B, IL31, BSND, LRRC47, BARX2, LPCAT4, TEX28, DCST1, NFATC2IP, LTC4S, RYBP, TIMM10B, TUBAL3, ZFC3H1, SERTAD3, HORMAD2, CLU,
DST, ZNF385B, MXI1, TSKS, HNRNPL, PCDH11X, HSPB6, NUP98, DAOA, COX14, BCAT1, WWTR1, TEX22, ATF3, HAAO, RNF133, NGFR, FER, LYSMD4, ST6GALNAC6, TNFAIP8L2-SCNM1, DEFB124, HELB, PCDHB15, MFSD8,
DERA, DUSP3, CPLANE2, NDST1, ZSCAN26, PRKAA2, IDI2, KRTAP4-8, ZC3H4, FAM50B, LYVE1, HDAC1, CDK1, MECP2, NAA80, BCL2, METTL16, UBE2O, PRKAR2A, ZDHHC24, CCDC85C, PCDHA8, LRRTM2, OVOL2, TEKT3,
DNAJB4, QARS1, MAGEA9, ACY1, NSG1, INTS1, TNFRSF14, NMUR1, PLOD1, STK35, ERP27, RBMY1F, KRTAP3-2, GSDMA, GTPBP2, KATNIP, ABI2, DAZ3, PVALB, GOSR1, KCTD9, TBX20, ITGB2, STRN, OGT,
SSX4, TBX22, OR2A5, DKK3, ARHGAP44, LCOR, ANKH, LYZL2, UBE2A, COX17, CCDC81, NPEPL1, ARHGAP29, VPS52, SEMA4A, INA, SCNN1A, ZNF304, PPP1R13L, STYXL1, SSUH2, SPTY2D1, ANGPTL6, CYP4F12, HSD17B7,
TLK1, LIPM, TRIM67, NTN1, F13A1, RNF175, KRT80, CLPB, OCEL1, SNAPC5, PLCH1, VPS26C, LYPD1, UGT1A8, CMPK2, TMTC1, CST7, MDK, CDIP1, NNMT, ARPC2, POC1B-GALNT4, UBA52, PDSS1, HDGFL3,
UTP15, TYW2, HS2ST1, IFT88, PKP4, ADAM18, FRAT1, NAA40, LDAF1, PPP4R3C, IDH1, TUBA1B, SYCP3, ATP8B4, CD164, CACHD1, DACT1, MS4A12, FLT3, SLC4A9, AKAP7, ITGB4, SLC13A2, VPS8, LARS1,
HSD17B13, CRYM, HSFX2, NRIP2, CUTA, SMIM24, ZNF525, AKNA, CBLL1, CCDC187, IL1R2, CCR2, LALBA, FBH1, BICD1, POC5, MGARP, STX7, RPL27A, ATPAF2, LRRC37B, TRIM11, GLRX, KMT2B, RFLNA,
SLC4A11, TBC1D22B, FOXJ1, GNG10, SEMA7A, PTK2, KIDINS220, TBC1D14, BCAS1, SLC13A4, TRIM35, CSTF2, SDR39U1, OXSR1, ZNF658, ABLIM1, DCAF7, CDS2, VDAC1, ZFR, RNF157, BIN2, ARID4A, ZMIZ2, LRRC27,
KCNIP3, CRNKL1, MFSD6, IGSF1, ROPN1L, SBNO2, ZNF23, MYO19, RAPGEF3, PPM1H, USH1G, CHCHD2, TPPP3, MRPL45, CAPN2, ICAM3, EMX1, TMEM178B, EIF2B2, SLC39A9, DNAJC27, ZNF19, GRPEL2, FUT8, HMGXB3,
SLC12A9, SPATA16, PRICKLE1, CRYGD, H2AX, HLA-DRB5, TMLHE, DNAJC30, NUP85, USP28, CCDC50, WASF1, CYB561, ZNF677, MZT2B, ATXN7, ST3GAL2, ENPEP, DEPDC5, PRDM16, CSKMT, DCX, NCAM1, ZNF800, SEMG2,
KPNA3, IRAG1, FBXO41, PANK1, CEBPE, MAGEB5, PIK3IP1, YY1, TMSB10, NT5DC4, AVEN, PRP4K, KIF3A, CUEDC2, BRD7, GNG3, TBC1D10A, LOXHD1, RHCE, KIAA0586, CYP2E1, GP9, ADRA2C, TIMP2, BDH1,
CILP, AMOTL1, ASCL1, CRYGB, DTNA, EIF5AL1, RAB7B, EIF4A1, GCLC, RNF19B, TAB3, RNPEPL1, CLEC4F, TIGD4, TNFSF15, KRT7, OPCML, POLR3B, PUS7, CPAMD8, RAPGEF6, NR0B1, EPX, AMH, CTNND2,
PRSS3, RNF40, ZNF546, GRAMD2B, TP53I13, MACROH2A1, NEDD9, MYOCD, SIAH3, ZNF629, HGS, KLK2, ZBTB49, KCND3, CPED1, SLC2A2, GPAA1, NOAZFP, MAGEB4, ALKBH8, LOC112694756, SOCS6, MYH10, FRK, OLFML2B,
NEMF, FBXW2, ZNF391, SPMAP2, ZNF880, ADAMTS14, ZNF705B, DTD1, TMEM168, DCTN3, SLC33A1, FGF10, TMCO4, ALPK2, GSTT2B, FAR1, FBXL16, ST3GAL4, FABP5, TEKT5, FAT3, HACD3, SLC6A8, MAB21L1, NPHS1,
CYB5B, AASDH, ALDOB, SGTB, CCDC116, ZCCHC7, CDK13, SEPTIN2, ARHGAP21, UBE2E1, CYP2C8, ADM2, CDA, ELK4, PLPP6, POT1, RITA1, DCLK2, ZNF655, ST8SIA4, SH3GL1, SHROOM4, MRPS22, ADGRL3, CRX,
CSAG2, TEX44, JAKMIP1, CREB3L4, CNTN2, MAGT1, TMCC3, FITM1, DTX2, KHDC1L, TBCA, SCAP, GDAP1L1, PIGX, MBOAT2, GPATCH3, KRTAP5-10, TCF12, OR1J2, MILR1, EMC6, ATP5MJ, FNDC8, SPOP, COL8A2,
RPLP0, KHSRP, GOPC, LYPLA2, TMEM254, PI4KA, MC2R, KLHL7, PKNOX1, ZIC1, ZSWIM5, SNTB2, TMEM45B, PFKL, MMP7, TSEN2, SPG7, NBEAL2, CACFD1, CD200, WWC1, ARHGEF4, AP5M1, SNU13, SDE2,
IL36A, RTN4, ZSCAN4, PANX2, ARPC4-TTLL3, PIK3C2A, TCEAL2, NFKB1, MTO1, ELSPBP1, NUMBL, TRMU, COL20A1, CRTAP, ACTR6, MAGEA4, TRIP10, DPH2, DAPK3, BASP1, SRGAP1, PNO1, SNX22, NUP42, EME2,
EDA, SCFD2, PSG6, R3HDM1, NR1H3, IL10RB, B3GNT4, TESMIN, GAD1, THRSP, HLA-DMB, SRSF11, MITF, AP1AR, AHCY, CLDN10, P3H4, CFAP73, MCCD1, CTSG, SLC6A18, KISS1, TPRA1, C1S, RRS1,
FOXRED1, HORMAD1, CASQ2, FER1L6, OR8B8, ASF1B, RASSF2, WIZ, SEPTIN1, RAPSN, ZNF274, UQCC2, PAGE4, HOXD9, ANKRD54, ELP4, LOC102724023, MYPN, AADACL2, CDK11B, KCNK15, GABRA6, IL18BP, VEZT, CELF3,
MSTO1, CCDC106, CPQ, MZF1, GNPNAT1, SCRIB, RAB11A, ZNF776, USP8, UBL3, BNIP3L, SLC16A6, PAQR7, PLEKHA7, CAMK2G, MTHFR, POLR3A, DIP2A, FBLN2, TTF1, PIGN, SLC67A2, SBDS, FUT5, ZBTB22,
TBCC, TUBD1, RAP1A, ZNF644, WDR5B, ZNF326, PTPDC1, FANCM, PPP1R3E, NR3C2, PDYN, SHISA2, EVI5, NANOS3, SERPINI1, IDH2, AHRR, SEMA6A, IPO8, SEPTIN10, GPR25, PIK3R2, ERLN, COPS9, FAT1,
EPHA7, PLCD1, STN1, CDC23, ATXN1L, DHRSX, KCNE1, ACOT9, TFRC, LENG1, CHL1, ALOXE3, ERCC1, GP1BB, TAAR1, DNAJB11, PRPF38A, FANCA, CPNE7, PPP1R15B, SHLD1, CXCL2, HSPA13, SYCP2L, PLCL2,
ZSCAN32, WDR41, FXYD5, PPCS, TOMM70, SNTN, CRIPTO, TANC2, TSPAN1, POLR1H, SYCE2, PEMT, PRPF4, ENTHD1, WIF1, NENF, PCDHA3, PTGER4, NFE2L2, ZNF785, GPRC5D, DOCK8, ZNF844, KDM6A, NXT2,
TNXB, SAMD4B, CACNA1S, F7, FAM217B, PALM, DDX49, CNN3, SRSF10, DDX60, FKBP15, STRADA, DNASE1L2, STYK1, FGFR4, GOLM2, ZCWPW1, OR51S1, RBMY1J, AJUBA, RBMS3, DSTN, CRADD, CD24, PRPF38B,
COL4A4, CACNG5, ALDH9A1, TTI1, RFPL3, LTB, TUBA1A, CCL13, MEPCE, AHDC1, TMEM216, CREB3L2, KCND1, PYCR1, POM121, YWHAH, ITGB7, SLCO1B3, HS6ST3, MSRB3, SLC25A36, VRK3, SPRY4, MYOC, ESYT2,
CHN1, AMPD2, FGFR1, RPS9, RRAD, FLT3LG, SPRR2D, ZNF385D, RIMS3, EEF1D, TMEM150C, SERPINB1, ACOT8, CD99L2, ZNF532, FAHD1, BSN, MKLN1, IL34, MED6, DNTTIP1, COL1A1, EBAG9, NUDT5, RBMX,
UNC79, NKAPL, SLC35A4, COMMD3-BMI1, PACSIN1, RPL35A, C1QTNF6, CRHBP, TUSC3, PEAK1, CRABP2, ATP2B1, SFXN3, LANCL1, DMRTB1, RPS20, RPS18, CKM, PHACTR1, TERF2, FAR2, CFAP54, BCKDHB, TFAM, OSBPL8,
FCRL5, ESS2, IFT74, EXD3, H1-3, TOMM20, HAPLN2, PBX1, CNST, RBMXL1, ANKRD45, EHHADH, OTP, KRTAP4-11, TP53BP2, E4F1, NPHP3, CLIP1, PABPN1, TMEM163, EIF4EBP1, HLX, NOX3, FBXO5, MOCS2,
SAP30L, SQSTM1, RBM47, CASQ1, KCTD16, MACO1, MRPL1, DALRD3, PSMD8, MTTP, PRRC1, ESYT3, ZNF41, OR5L2, PHOX2A, TSSK3, APOL5, NANP, CCDC34, RGS8, AP2B1, LY6K, IFI27, SREBF2, CKAP2,
MAP6D1, CD69, FUZ, CFLAR, PTGES, LIPE, ERBIN, IGSF11, TNK2, UBE2J2, SIGIRR, TCL1B, DBN1, YIPF4, UBB, NR4A1, GNB1L, TPRN, C1QL4, NCR1, SCN3B, VPS37B, CYP3A43, SPECC1, TREML1,
SMPDL3A, DNAJC18, ING3, GP1BA, H2BC11, TMEM154, ZBTB21, AGPS, KRT39, HAT1, SOX18, SOX6, HEATR4, CACNA2D3, MAGEH1, TMEM54, DDX41, GRAMD1C, DGUOK, FCRLB, HSD17B6, NEMP2, RFFL, UBE2N, TUFT1,
ZNF423, EZR, LMNA, CCDC40, PCK1, VPS4B, GNAL, FRMD3, MRPL40, NUDT15, MT1F, ZBED2, DCAF12, ANKRD33, HERC3, PKD2L1, APH1A, DGKG, CEP97, TSPAN31, FCGR2B, OR4M1, NTF3, PLXNC1, KIF17,
ZNF302, CXXC5, ANKFY1, SLC46A3, ZNF500, GPR87, INTS3, ZNF524, RPRD2, DCAF13, MARCKSL1, CUL2, LRRC32, ORAI2, PHYHD1, SSC5D, CFAP70, AMPH, LCMT1, PDLIM1, SVEP1, YTHDF2, PPP1R3G, CD160, CD163L1,
NES, GNB2, GRIK1, BTK, BAZ2A, GABRG2, GIMAP1, PPIC, SPATA46, PCNT, ALK, MPP4, PNN, FRMPD1, ATOSA, MICU2, ANG, CAPN11, RAD9B, SMCP, TXLNA, SRD5A3, RHOA, FMO3, REXO5,
GSKIP, POLR3D, ADAMTS12, MCHR1, MFN2, GCA, NUGGC, HEMGN, CEP72, ZNFX1, ELP2, LAMA5, ZPLD1, SPRY3, HGSNAT, KAT5, TMEM229B, PTK7, TVP23C-CDRT4, POLA2, PACS2, NPNT, TEX26, COL21A1, FDFT1,
RAD23A, SAMD8, ARHGAP35, PRRT2, CCR3, TRMT10C, UHRF1, SLC35A1, AQP2, KRT6B, ODF1, ATP5MGL, P2RY13, PSMG4, ZC3H13, FUT3, ARHGAP28, NASP, TMEM256, WNT5B, EFCAB7, OPHN1, BTBD6, BCL7A, GJA9,
BIRC6, HNRNPA3, SELENON, NSDHL, AKAP6, GPR6, AURKB, ASIC4, PIRT, PRDX1, RRAGC, REM2, DLAT, KDM4A, DRAM1, CFP, NMT1, UBXN10, NOM1, OCLN, OR2AT4, PDCD6IP, CYP39A1, RSPH6A, SDC4,
MCM4, PGA5, MYO16, PDE12, AURKA, MAIP1, CYLC2, SENP1, LNPEP, ZNF280C, ZNF714, RBM27, RNF214, EXD2, PLCH2, PDE6H, FAM193B, KRT13, MFAP3, MRPS27, ZNF418, MTHFD2L, ETV3L, PLEKHM2, NPY2R,
KIF13B, GOLPH3L, CISD3, RIMBP2, FAM13B, MATCAP1, PKN2, TEX35, CSAG1, SLC4A10, CENPO, MXD4, MUC15, PDE3B, CASC3, KCTD18, LRCH4, RPAP1, TTC21A, CCDC92, RHOG, RPP30, GBX2, SCHIP1, CRYZ,
SLC5A6, FUT9, SCARF2, TBXA2R, FAT2, ZNF883, SNRNP25, THOP1, EFNA1, ZC3H10, CGNL1, AMER1, CHST1, SLAMF1, DNASE1, GPX7, RORA, UQCRC2, VPS37D, RCAN1, CRTC2, ZZZ3, DCUN1D4, SLC6A16, GPHA2,
SKIC8, ACY3, B3GNT5, ESCO2, FGF8, ARSA, CCDC102B, PNMA3, ZNF471, CDC37, P3H1, RAB6C, OFD1, CFAP100, KALRN, ZCCHC17, SERPINB6, TMEM132B, USP22, COMMD9, ZNF573, MB, POLR2F, LSM14A, G2E3,
CD207, PGAM2, ARPC5, FAM163A, PRMT3, NFATC4, FGF21, ABTB3, CYP4Z1, RPP14, TPRG1L, CAMK2B, NBEA, RRAGD, SBSPON, CCDC198, PNPLA8, ARL2BP, SMARCE1, MYL5, PHF21B, RGS4, PDE4C, APOO, ZNF75D,
SLC66A1, SLC25A3, KIFC2, SUGCT, DPH1, TRMO, TMEM51, NANOGNB, FGB, GPR137, JPT1, NRN1, ACTR3, SFRP5, MPHOSPH9, SHOX2, IFT57, ADGB, ZNF700, NDST3, MPO, MS4A6A, SH2D4B, ZNF565, NPL,
RAD51, LRRC69, ETFBKMT, PDS5B, CD226, TRIM44, GJB4, RALA, DRD2, PKHD1L1, GOLGA4, PROB1, MMP8, SNTA1, EXOC8, GET3, CNKSR3, INPP5A, SPARCL1, METTL15, OR2J3, OSBPL1A, SLC25A35, GLYATL1, INAVA,
NOS1AP, RBM34, ALPK1, HIF1AN, TRIM49, PKDREJ, CLCN4, ZFR2, OR6F1, DET1, TTC21B, ERGIC2, PLEKHJ1, SLC25A42, PLAU, ERI3, ATP2A1, ZNF75A, CLDN2, EFHD2, KLRC2, TXNDC11, CIDEA, GPD1L, DRC3,
RD3, FETUB, NBPF4, DHCR7, SLC22A2, TRAPPC6A, STK10, CCDC180, DYNLL2, NUDT2, TMEM108, TLDC2, RNF135, ZNF516, SLC17A3, TMEM250, THRAP3, ZNF605, URI1, TAF6, FAIM, MKNK1, ADAM12, WLS, ANXA2R,
SYPL2, KLHL36, PIK3C3, EEA1, REG3A, TAS2R14, NAF1, PTPN21, SRSF8, CRAT, HPS5, ZNF827, ANKRD12, ATAD3C, TUBB4B, KRT19, SPSB4, LDHAL6A, RBP5, GPM6B, SLC16A3, TLR8, CDH17, GRHL1, SPATA31E1,
GMPS, RBMY1D, NFRKB, HNRNPLL, EAPP, P4HA1, SLC44A3, MMP10, TMOD1, OXCT1, ZNF687, MVP, INPPL1, RELL2, CYTH1, PAX1, SLC29A4, CLINT1, L3MBTL4, GSDMD, SLC35B1, CHPF2, TAS2R19, PLXNB2, SPATA33,
PAF1, PSMD14, UNC119B, COX7A1, KRT5, KRABD1, TMEM53, UGGT2, FNIP1, PIGU, TPGS2, MMP14, ATAD1, SIAH1, TBC1D5, KCTD8, CNGB1, ACO2, RRAS2, NSUN6, HENMT1, CXCL16, TEKT2, PRAG1, ANK2,
PDCL, LCAT, RALGAPA1, MINK1, RDH12, ACTR3B, SIRAL2, NDST2, PPP2R3A, ARAF, ADCY4, DDX17, FNDC1, ELOVL5, LGALS7B, RAB42, UNC5B, TRIO, RAB8A, IL11RA, FDCSP, CDKN2AIP, GPC5, ALDH1A2, DENND2D,
PRKD3, ACOT11, NUP50, D2HGDH, VARS2, MFSD2A, SNX17, DPM2, INF2, SEMA5B, MEX3B, MAP3K13, LRG1, UBE2E2, KIF4A, SSNA1, GOLGA2, ABR, MRPL30, SNRNP40, SARM1, TRDMT1, EP300, SEC13, SLC35E2B,
UBXN2A, CFH, RBM28, IL2RG, ATRNL1, ADAR, SRI, ZNF417, CWC15, KCNT1, BMPER, TMCO6, SPINDOC, HRH2, EIF1AY, THUMPD1, CCDC90B, CIAO1, COPE, CEACAM5, NTS, ROMO1, OSTN, CLDN17, PCDH9,
PARP16, KCNH4, TFR2, RPS27, GRM1, NLRC5, MRPL4, AP1M2, NFU1, BLTP1, ARHGDIB, HNRNPK, CDY2A, ESPL1, HAND2, ASIC1, USP42, SPC24, SF3A1, EML3, RNF111, BRAT1, CACNG1, RNF185, ILDR1,
MLXIPL, NHLH2, GPR68, LMAN2, KLHL4, TNR, EPHA5, MRPS21, MYPOP, PPP1R8, LIN9, SLC35G1, VPS54, DRC1, NDUFA2, FARP2, PPP1R36, CIAO3, BMP1, SLC33A2, ALAD, PARP12, RGMB, SELENOK, SMYD2,
TRIP4, PNPLA1, RAB18, RAMP2, ZNF215, UBE2M, SAP18, DIAPH1, NEUROG2, GLB1L3, RASGEF1A, POLE3, ECEL1, MS4A10, GFAP, RBX1, IFI30, SOX12, TRAPPC6B, SCARB1, CGB3, CD59, TALDO1, KCNA4, EMD,
TPH2, OLAH, ADAM15, CHI3L1, AGMO, MYH7B, LY6H, ZBTB48, DTL, SRF, NPY4R2, ZNF281, MRAP2, IL17D, ATP4A, POLD4, PPP1R12B, SNRPD3, DOC2A, CCDC61, DRD3, WNT3A, NR2E3, TGM5, CLDN19,
GMPR2, DDIT4, CYP26B1, TP63, ZNF502, PCDH17, QRICH1, PAX8, GAP43, CYFIP1, USP7, VGLL2, CDK14, GDAP2, BCAP29, DGCR6L, CTF1, DEFB128, GORAB, CLEC4E, UGT1A6, PA2G4, FAABTP, CDC50A, SF3B6,
PDCD10, KCNC2, ASXL1, COL6A3, SDCBP2, LSM1, APLP1, LCE2B, ARRDC3, PDE4B, USHBP1, NIN, GLRA2, METTL8, HEATR3, ELF3, ZNF445, MAMSTR, MRPL18, TMEM204, DHRS9, PCDH20, NDOR1, VASH2, DHH,
AKR1C8, SLBP, RFTN2, RPS12, HSPBP1, NR3C1, PRKAR2B, OSBPL5, MIURF, BRINP2, OR10A4, LAMC2, ALDH3B2, PLOD2, SELENOS, EPOR, OR9A2, MARCHF4, FOXI1, ZNF479, LAG3, CBX7, ORMDL3, CRYBB3, PDGFRA,
KLHL3, FCHO1, FLAD1, MSTN, RGS3, NXF3, TACC2, AGGF1, F2RL3, MYBPC1, EHMT1, WDR49, PABPC4, TIMM17B, LAPTM5, NOP56, IL13RA2, DEFB105B, CABP5, PLA2G3, JPH2, SUPT16H, TTR, GALR3, APCS,
CPXM1, HPDL, SYCP1, NIF3L1, LYRM4, PDXK, FSTL1, RBFOX2, THEM6, ULBP2, ERLEC1, GK3, NDUFA8, XRCC3, KRTAP6-2, PKP2, RETN, CACNA1G, PYM1, TAF10, RAB1A, CTSH, HPGD, UFSP2, UBAC1,
GJB1, NFXL1, IGFBP3, RELCH, NOTCH2, RNF223, IL25, BZW1, MRPL44, IL13RA1, UQCRQ, DENND1C, WFIKKN1, RWDD3, GALNT5, ITGB1BP1, LOXL4, TRAF3, ADGRF1, HIPK2, TEDDM1, ZBTB26, NOTCH4, DSG4, IMMT,
NUDT14, UCMA, AFDN, MCAT, SPRTN, EQTN, ZNHIT3, GABRG1, CDAN1, SPINK9, KDM4C, EIF2AK3, WNT5A, GTF2H2, LRFN4, ZNF764, RBM18, NAA60, SENP6, EGR1, CREB3L1, EXOC2, CES1, UQCR10, ARFGEF1,
SLC44A2, MRPS18B, MYL12B, HCN3, RUNDC1, KLHL31, DNA2, PIK3CA, ITGB1, EXOSC2, RUBCN, CHAC1, CYP11A1, GHDC, APOF, EID3, GAS2L1, TRERF1, SERPINH1, DNAH8, YIF1A, KRI1, ABHD12B, QTRT1, PRKCB,
TRAFD1, KCNH2, GRIK3, CAND2, GON7, ICA1L, MARCHF6, HSD17B1, CORO2A, ZNF597, GSG1L, ADIPOR2, NPC1, SALL1, LHB, HTATSF1, KRT33A, ASB10, PLGLB1, DLEC1, DNAJB9, CXCL13, TMEM177, PDHB, AFF2

Gene set: WHOLE BODY
